regulation of protein localization to nucleus
Macaca mulatta, Gene Ontology annotations

Any process that modulates the frequency, rate or extent of protein localization to nucleus.

Identifier: GO:1900180
Synonyms: regulation of protein localisation to nucleus; regulation of protein localization in cell nucleus; regulation of protein localization in nucleus
Parent terms: is a regulation of protein localization
Regulates: regulates protein localization to nucleus
Child terms with annotated genes: regulation of protein import into nucleus (38); negative regulation of protein localization to nucleus (23); positive regulation of protein localization to nucleus (60); regulation of protein localization to nucleolus (7); regulation of protein localization to Cajal body (2)
Aspect: biological process
Evidence codes: IEA electronic annotation

Genes annotated directly (3):
- ATP13A2 (ATPase cation transporting 13A2): involved in, IEA
- PIN1 (peptidylprolyl cis/trans isomerase, NIMA-interacting 1): involved in, IEA
- SHH (sonic hedgehog signaling molecule): involved in, IEA

Further genes annotated to more specific terms (85):
SIN3A TERT HDAC3 CDK1 TYK2 TMEM98 MCRS1 NGFR TCF7L2 ILRUN HYAL2 CTNNA1 CARD10 CHP2 TGFB1 FERMT1 UBR5 DMAP1 PARP9 YAP1 MARK3 LATS1 FERMT2 RBM22 GLUL
TRIM28 CREBBP POLR1A TGFB2 PTPN22 PYHIN1 EDN1 TESK1 LARP7 ZPR1 MEPCE APOD TARDBP IPO5 LIMK2 CDK5RAP3 PRKCD MFHAS1 CHP1 INS ZC3H12A KAT7 NFKBIA MAVS PIK3R2
SESN2 AKT1 MDFIC TRIM40 IPO7 EP300 PARK7 PRKD1 PIK3R1 JAK1 NMD3 FLNA RAB23 YWHAE LEP LATS2 YWHAB MTOR HCLS1 WWTR1 JUP BAG3 OTUD7B YWHAZ TPR
UFM1 TFRC NVL SOX7 ECT2 CDH1 PPP3CB F2 CD36 DTX3L
